Organism: Homo sapiens
Source: Probes & Drugs

Targets (11):
- DNAB: biochemical pActivity 5.14
- FTL (ferritin light chain): biochemical pActivity 4.3
- GAA (alpha glucosidase): biochemical pActivity 6.75
- KMT2A (lysine methyltransferase 2A): biochemical pActivity 5.35
- LMNA (lamin A/C): biochemical pActivity 4.85
- MAOB (monoamine oxidase B): biochemical pActivity 4.88
- MAPT (microtubule associated protein tau): biochemical pActivity 5.1
- MEN1 (menin 1): biochemical pActivity 5.35
- RAD51 (RAD51 recombinase): biochemical pActivity 4.05
- RORC (RAR related orphan receptor C): biochemical pActivity 4.45
- SKA: biochemical pActivity 5.99

Compound: XANTHOANGELOL
